Organism: Nakaseomyces glabratus CBS 138
Source: Gene Ontology annotations
Aspect: biological process
Evidence codes: IEA electronic annotation

Genes annotated directly: acts upstream of or within, IEA (4):
CAGL0J11792g, CAGL0I06688g, CAGL0E02893g, CAGL0M05203g

Further genes annotated to more specific terms (1):
CAGL0D03410g

GO term: transcription initiation at RNA polymerase I promoter
A transcription initiation process that takes place at a RNA polymerase I gene promoter. Ribosomal RNAs (rRNA) genes are transcribed by RNA polymerase I.
Identifier: GO:0006361
Synonyms: transcription initiation from Pol I promoter; transcription initiation from RNA polymerase I promoter
Parent terms: is a DNA-templated transcription initiation; part of transcription by RNA polymerase I
Child terms with annotated genes: RNA polymerase I preinitiation complex assembly (1)
